Organism: Danio rerio
Source: Gene Ontology annotations
Aspect: molecular function
Evidence codes: IBA biological aspect of ancestor; ISS sequence or structural similarity

Genes annotated directly (1):
- cptp (ceramide-1-phosphate transfer protein): enables, ISS; IBA

Genes annotated directly: enables, IBA (5):
cert1a, plekha8, gltpd2a, gltpa, gltpd2b

GO term: ceramide 1-phosphate binding
Binding to ceramide 1-phosphate.
Identifier: GO:1902387
Parent terms: is a phospholipid binding; is a anion binding; is a ceramide binding
